Organism: Mus musculus
Source: Gene Ontology annotations
Aspect: biological process
Evidence codes: IDA direct assay; IEA electronic annotation; IMP mutant phenotype; ISO sequence orthology; ISS sequence or structural similarity

Genes annotated directly (8):
- Cd38 (CD38 antigen): involved in, ISO
- Gpx1 (glutathione peroxidase 1): acts upstream of or within, IMP PMID:16723478
- Jak2 (Janus kinase 2): involved in, ISS; ISO; IEA
- mt-Nd1 (NADH dehydrogenase 1, mitochondrial): involved in, ISO; IEA
- Rnf112 (ring finger protein 112): involved in, IDA PMID:27918959
- Sp1 (trans-acting transcription factor 1): involved in, IDA PMID:27918959
- Trpm2 (transient receptor potential cation channel, subfamily M, member 2): acts upstream of or within, IDA PMID:11804595
- Xrcc1 (X-ray repair complementing 1): involved in, IEA; ISO

Further genes annotated to more specific terms (11):
- Apoa4 (apolipoprotein A-IV)
- Cd36 (CD36 molecule)
- Dapk1 (death associated protein kinase 1)
- Ddias (DNA damage-induced apoptosis suppressor)
- Mgst1 (microsomal glutathione S-transferase 1)
- Oxr1 (oxidation resistance 1)
- Prkcd (protein kinase C, delta)
- Prkd1 (protein kinase D1)
- Sin3a (SIN3 transcription regulator family member A)
- Tmigd1 (transmembrane and immunoglobulin domain containing 1)
- Trp53inp1 (transformation related protein 53 inducible nuclear protein 1)

GO term: response to hydroperoxide
Any process that results in a change in state or activity of a cell or an organism (in terms of movement, secretion, enzyme production, gene expression, etc.) as a result of a hydroperoxide stimulus. Hydroperoxides are monosubstitution products of hydrogen peroxide, HOOH.
Identifier: GO:0033194
Parent terms: is a response to oxidative stress; is a response to oxygen-containing compound
Child terms with annotated genes: response to lipid hydroperoxide (2); response to alkyl hydroperoxide (1); cellular response to hydroperoxide (10)
